positive regulation of apoptotic process
Danio rerio, ZFIN single-gene phenotypes, by affected structure or process

Any process that activates or increases the frequency, rate or extent of cell death by apoptotic process.

Identifier: GO:0043065
Synonyms: up regulation of apoptosis; up-regulation of apoptosis; upregulation of apoptosis
Parent terms: is a regulation of apoptotic process; is a positive regulation of programmed cell death
Regulates: positively regulates apoptotic process
Aspect: biological process

Genes whose perturbation gives this phenotype (1):
- nphp4 (nephronophthisis 4): (disrupted) WT + MO3-nphp4 + MO4-tp53 ZDB-PUB-110602-26
